isovaleric acidemia
Homo sapiens, Alliance of Genome Resources disease annotations

An organic acidemia that disrupts or prevents normal metabolism of the branched-chain amino acid leucine.

Identifier: DOID:14753
Synonyms: isovaleric acid CoA dehydrogenase deficiency; isovaleric acidemia, type I; Isovaleric Acidemia, Type II; Isovaleric Acidemia, Type III; isovaleric aciduria; Isovaleryl CoA carboxylase deficiency
Parent terms: is a organic acidemia; is a amino acid metabolic disorder
Evidence codes: IAGP association of genotype and phenotype; IEA electronic annotation

Associated genes (1):
- IVD (isovaleryl-CoA dehydrogenase): implicated via orthology, IEA based on Ivd (Dme) | implicated, IAGP
